Disease: GM1 gangliosidosis type 2
Species: Rattus norvegicus
Database: Rat Genome Database disease ontology annotations
Description: A GM1 gangliosidosis that is characterized by slowly progressive generalized neurodegeneration and mild skeletal changes, with onset between 7 months and 3 years of age.
Identifier: DOID:0080501
Synonyms: generalized GM1 gangliosidosis, juvenile type; generalized GM1 gangliosidosis, late-infantile type; generalized GM1 gangliosidosis, type 2; generalized GM1 gangliosidosis, type II; GM1G2; GM1-gangliosidosis, type II
Parent terms: is a GM1 gangliosidosis
Evidence codes: ISO sequence orthology

Genes annotated directly (1):
- Glb1 (galactosidase, beta 1): ISO from OMIM; ISO from ClinVar PMID:10338095
